# establishment of sister chromatid cohesion

Organism: Gallus gallus
Source: Gene Ontology annotations
Aspect: biological process
Evidence codes: IBA biological aspect of ancestor

The process in which the sister chromatids of a replicated chromosome become associated with each other during S phase.

Genes annotated directly (1):
- DDX11 (DEAD/H-box helicase 11): involved in, IBA

Further genes annotated to more specific terms (3):
- NAA50 (N(alpha)-acetyltransferase 50, NatE catalytic subunit)
- NIPBL (NIPBL cohesin loading factor)
- NIPBLZ (NIPBL cohesin loading factor Z)

Identifier: GO:0034085
Parent terms: is a cell cycle process; part of sister chromatid cohesion
Child terms with annotated genes: establishment of mitotic sister chromatid cohesion (3)
